Organism: Homo sapiens
Source: Enrichr library Rummagene transcription factors
Set type: gene sets mined from supplementary tables of open-access papers
Resource: https://rummagene.com/

Genes (55):
AGT, APLNR, ARMCX5-GPRASP2, BEST3, BMI1, CCDC169, CDH15, CGB1, CGB2, CGB3, CGB5, CGB7, CGB8, CHI3L1, COMMD3-BMI1, DGCR6, DGCR6L, F8A1, F8A2, F8A3, FMC1, FMC1-LUC7L2, GPRASP2, H3C13, H3C14,
H3C15, HBA1, HBA2, HBB, HBD, IGFBP3, IMPG2, ITIH5, KIAA0408, KRT19, LHB, NCAN, PCDHA6, PCDHA8, PLCH2, PPAN, PPAN-P2RY11, PTCD1, SEL1L, SIGLEC10, SIGLEC11, SIGLEC16, SULT1A1, SULT1A2, SULT1A3,
SULT1A4, TACSTD2, TBXT, TCIM, TRIM34

Gene set: PMC9805873-Supp Data.xlsx-dCas9-SALL1-SDS3 SEL1L Indiv-Id SALL1
Study: PMC9805873
